catecholaminergic polymorphic ventricular tachycardia 2
Homo sapiens, Alliance of Genome Resources disease annotations

A catecholaminergic polymorphic ventricular tachycardia that is characterized by autosomal recessive inheritance and has material basis in homozygous or compound heterozygous mutation in the CASQ2 gene on chromosome 1p13.

Identifier: DOID:0060676
Synonyms: CPVT2; CVPT2; ventricular tachycardia, stress-induced polymorphic 2; VTSIP2
Parent terms: is a catecholaminergic polymorphic ventricular tachycardia
Evidence codes: IAGP association of genotype and phenotype; IEA electronic annotation

Associated genes (1):
- CASQ2 (calsequestrin 2): implicated, IAGP | implicated via orthology, IEA based on Casq2 (Mmu)
